Structure: pronephric tubule
Species: Danio rerio
Database: Alliance of Genome Resources curated wild-type expression
Description: Bilaterally paired tubes connecting the pronephric glomeruli to the pronephric ducts. In zebrafish and other teleosts, the pronephric nephron and tubules form after the pronephric duct, connecting to the anterior-most tip of the pronephric ducts.
Identifier: ZFA:0001558
Synonyms: ciliated neck segment
Parent terms: is a anatomical entity; is a duct; part of pronephros
Aspect: zebrafish anatomy

Genes expressed here (65):
- cubn (cubilin (intrinsic factor-cobalamin receptor)): (Larval:Protruding-mouth, RNA in situ) PMID:16638803
- osr2 (odd-skipped related transciption factor 2): (Pharyngula:Prim-5, RNA in situ) PMID:17011543; (Hatching:Pec-fin, RNA in situ) PMID:17011543
- six2a (SIX homeobox 2a): (Pharyngula:Prim-5, RNA in situ) PMID:37952044
- mllt3 (MLLT3 super elongation complex subunit): (Hatching:Long-pec, RNA in situ) PMID:35429189; (Larval:Protruding-mouth, RNA in situ) PMID:35429189
- dab2 (DAB adaptor protein 2): (Larval:Protruding-mouth, RNA in situ) PMID:16638803
- slc2a2 (solute carrier family 2 member 2): (Larval:Day 5, RNA in situ) PMID:25294126; (Larval:Protruding-mouth, RNA in situ) PMID:25294126
- pals1a (protein associated with LIN7 1, MAGUK p55 family member a): (Larval:Protruding-mouth, immunohistochemistry) PMID:23027442
- dnmbp (dynamin binding protein): (Pharyngula:Prim-5, RNA in situ) PMID:26895965
- dnah9 (dynein, axonemal, heavy chain 9): (Hatching:Long-pec, RNA in situ) PMID:20937855
- ponzr1 (plac8 onzin related protein 1): (Pharyngula:Prim-15, RNA in situ) PMID:22274699; (Pharyngula:Prim-5, RNA in situ) PMID:22274699; 3 more
- etv5a (ETS variant transcription factor 5a): (Pharyngula:Prim-5, RNA in situ) PMID:31015532
- inf2 (inverted formin 2): (Larval:Protruding-mouth, immunohistochemistry) PMID:26086034
- pax2a (paired box 2a): (Pharyngula:Prim-25, RNA in situ) PMID:14645735; (Pharyngula:Prim-25, RNA in situ) PMID:26248207; 31 more
- iqgap2 (IQ motif containing GTPase activating protein 2): (Pharyngula:Prim-25, RNA in situ) PMID:26286209; (Hatching:Long-pec, RNA in situ) PMID:26286209; 1 more
- slc12a3 (solute carrier family 12 member 3): (Segmentation:14-19 somites, RNA in situ) PMID:28359809; (Pharyngula:Prim-5, RNA in situ) PMID:28359809; 1 more
- hnf1ba (HNF1 homeobox Ba): (Pharyngula:Prim-5, RNA in situ) PMID:11731484; (Pharyngula:Prim-25, RNA in situ) PMID:11731484
- rab27a (RAB27A, member RAS oncogene family): (Hatching:Long-pec, RNA in situ) PMID:26420894
- ar (androgen receptor): (Pharyngula:Prim-5, RNA in situ) PMID:18816841
- irx2a (iroquois homeobox 2a): (Segmentation:20-25 somites, RNA in situ) PMID:31015532; (Segmentation:14-19 somites, RNA in situ) PMID:31015532; 1 more
- irx3b (iroquois homeobox 3b): (Segmentation:20-25 somites, RNA in situ) PMID:31160420
- tjp2b (tight junction protein 2b (zona occludens 2)): (Segmentation:26+ somites, RNA in situ) PMID:25460834
- wt1a (WT1 transcription factor a): (Hatching:Long-pec, RNA in situ) PMID:18305125
- tekt1 (tektin 1): (Hatching:Long-pec, RNA in situ) PMID:20937855
- grk4 (G protein-coupled receptor kinase 4): (Hatching:Long-pec, RNA in situ) PMID:36810260; (Pharyngula:Prim-5, RNA in situ) PMID:36810260
- septin6 (septin 6): (Hatching:Long-pec, RNA in situ) PMID:24469395; (Pharyngula:Prim-15, RNA in situ) PMID:24469395
- wnt5a (wingless-type MMTV integration site family, member 5a): (Larval:Protruding-mouth, RNA in situ) PMID:25412793
- atp1a1a.4 (ATPase Na+/K+ transporting subunit alpha 1a, tandem duplicate 4): (Segmentation:14-19 somites, RNA in situ) PMID:39240899; (Segmentation:20-25 somites, RNA in situ) PMID:39240899; 1 more
- gnav1 (guanine nucleotide binding protein (G protein) alpha v1): (Pharyngula:Prim-5, RNA in situ) PMID:38727814
- clic5b (CLIC family member 5b): (Larval:Protruding-mouth, RNA in situ) PMID:37848494; (Pharyngula:Prim-5, RNA in situ) PMID:37848494; 3 more
- six2b (SIX homeobox 2b): (Pharyngula:Prim-5, RNA in situ) PMID:37952044; (Segmentation:14-19 somites, RNA in situ) PMID:37952044
- septin15 (septin 15): (Hatching:Long-pec, RNA in situ) PMID:24496452; (Larval:Day 4, RNA in situ) PMID:24496452; 1 more
- lrp2a (low density lipoprotein receptor-related protein 2a): (Larval:Protruding-mouth, RNA in situ) PMID:16638803
- mcidas (multiciliate differentiation and DNA synthesis associated cell cycle protein): (Pharyngula:Prim-5, RNA in situ) PMID:26778655
- dnaaf11 (dynein axonemal assembly factor 11): (Pharyngula:Prim-5, RNA in situ) PMID:19395640; (Hatching:Long-pec, RNA in situ) PMID:19395640; 2 more
- slc4a4a (solute carrier family 4 member 4a): (Pharyngula:Prim-5, RNA in situ) PMID:17953490; (Pharyngula:Prim-5, RNA in situ) PMID:28359809
- cby1 (chibby 1, beta catenin antagonist): (Pharyngula:Prim-5, RNA in situ) PMID:33131181; (Segmentation:20-25 somites, RNA in situ) PMID:33131181
- ppargc1a (peroxisome proliferator-activated receptor gamma, coactivator 1 alpha): (Pharyngula:Prim-5, RNA in situ) PMID:33176142; (Pharyngula:Prim-5, immunohistochemistry) PMID:33176142
- kcnj6 (potassium inwardly rectifying channel subfamily J member 6): (Hatching:Long-pec, RNA in situ) PMID:34558132
- tfap2a (transcription factor AP-2 alpha): (Segmentation:20-25 somites, RNA in situ) PMID:31160420
- shroom3 (shroom family member 3): (Hatching:Long-pec, RNA in situ) PMID:25273069
- nherf1a (NHERF family PDZ scaffold protein 1a): (Hatching:Long-pec, RNA in situ) PMID:17953490; (Pharyngula:Prim-5, RNA in situ) PMID:17953490
- nup133 (nucleoporin 133): (Larval:Day 4, RNA in situ) PMID:30894603
- ruvbl1 (RuvB-like AAA ATPase 1): (Hatching:Long-pec, immunohistochemistry) PMID:29113992; (Pharyngula:Prim-5, RNA in situ) PMID:29113992
- cimap1b (ciliary microtubule associated protein 1B): (Pharyngula:Prim-5, RNA in situ) PMID:31015532
- clcnk (chloride voltage-gated channel K): (Larval:Protruding-mouth, immunohistochemistry) PMID:31177533
- elmo1 (engulfment and cell motility 1 (ced-12 homolog, C. elegans)): (Segmentation:26+ somites, RNA in situ) PMID:25516973
- efhc1 (EF-hand domain containing 1): (Hatching:Long-pec, RNA in situ) PMID:20937855
- cxadr (CXADR cell adhesion molecule): (Larval:Day 4, immunohistochemistry) PMID:18062954
- cdh17 (cadherin 17, LI cadherin (liver-intestine)): (Pharyngula:Prim-5, RNA in situ) PMID:31015532; (Pharyngula:Prim-5, RNA in situ) PMID:37952044; 21 more
- wnt2ba (wingless-type MMTV integration site family, member 2Ba): (Pharyngula:Prim-5, RNA in situ) PMID:36359386
- wtip (WT1 interacting protein): (Hatching:Long-pec, RNA in situ) PMID:23213452
- nol4lb (nucleolar protein 4-like b): (Larval:Protruding-mouth, RNA in situ) PMID:26934290; (Segmentation:26+ somites, RNA in situ) PMID:26934290; 1 more
- wt1b (WT1 transcription factor b): (Segmentation:14-19 somites, RNA in situ) PMID:21871448; (Pharyngula:Prim-5, RNA in situ) PMID:21871448; 2 more
- slc20a1a (solute carrier family 20 member 1a): (Hatching:Long-pec, RNA in situ) PMID:31371827; (Hatching:Long-pec, RNA in situ) PMID:24876117
- hemgn (hemogen): (Hatching:Long-pec, RNA in situ) PMID:30097520
- trpm7 (transient receptor potential cation channel, subfamily M, member 7): (Pharyngula:Prim-25, RNA in situ) PMID:32196499
- emp2 (epithelial membrane protein 2): (Larval:Protruding-mouth, RNA in situ) PMID:24814193
- snrkb (SNF related kinase b): (Segmentation:26+ somites, RNA in situ) PMID:18723694; (Pharyngula:Prim-5, RNA in situ) PMID:18723694; 6 more
- kcnj13 (potassium inwardly rectifying channel subfamily J member 13): (Pharyngula:Prim-5, RNA in situ) PMID:34558132; (Hatching:Long-pec, RNA in situ) PMID:34558132; 1 more
- col4a1 (collagen, type IV, alpha 1): (Larval:Day 4, RNA in situ) PMID:35716957
- kcnj15 (potassium inwardly rectifying channel subfamily J member 15): (Pharyngula:Prim-5, RNA in situ) PMID:34558132; (Hatching:Long-pec, RNA in situ) PMID:34558132
- cep290 (centrosomal protein 290): (Larval:Protruding-mouth, immunohistochemistry) PMID:34155518
- tjp2a (tight junction protein 2a (zona occludens 2)): (Segmentation:26+ somites, RNA in situ) PMID:25460834
- rfx2 (regulatory factor X, 2 (influences HLA class II expression)): (Pharyngula:Prim-25, RNA in situ) PMID:32196499; (Hatching:Long-pec, RNA in situ) PMID:17953490
- tjp3 (tight junction protein 3): (Segmentation:26+ somites, RNA in situ) PMID:25460834
